# Pseudoxanthoma elasticum

Organism: Homo sapiens
Source: Enrichr library Rare Diseases GeneRIF Gene Lists
Set type: genes associated with a disease
Resource: https://www.ncbi.nlm.nih.gov/gene/about-generif

Genes (117):
CRB1, ABCA4, ANKH, SELL, LRAT, BBS1, GPX1, MGP, APOA1, ALPL, RIMS1, TTPA, PRPH2, SELP, ADGRV1, ABCC6P1, PRPF3, PAX3, TTC8, NRL, RPGRIP1, USH1C, PKD1, ENPP1, CA4,
MITF, CRX, NR1H2, ICAM1, OPN1LW, OPA3, CNGB3, PDE6A, BBS2, RHO, RP9, MYOC, BBS9, NT5E, CNGA1, GUCY2D, OCA2, BEST1, XYLT2, RPGR, USH1G, BBS4, UNC119, CNGB1, RP1,
CFH, BBS5, GGCX, MYH11, IMPDH1, MAPK3, ELOVL4, GRM6, CNGA3, EFEMP1, PAX6, CDH23, RGR, PRPF31, HNF4A, TIMP3, PRPF8, PCDH15, SLC20A2, NYX, ELN, OPTN, CABP4, SEMA4A, CEBPB,
SOD2, MMP2, OPN1SW, CAT, MERTK, ALMS1, GNAT1, RPE65, RDH5, RDH12, C2, ABCC1, BBS7, SPP1, SAG, MYO7A, ROM1, RP2, RS1, CEP290, USH2A, MAPK1, MMP9, VEGFA, TULP1,
AIPL1, GUCA1A, PDE6B, BBS10, NR2E3, ABCC6, CFB, CERKL, NDP, RLBP1, ARL6, MKKS, SELE, TRIM32, ARMS2, XYLT1, CACNA1F
